EXEMESTANE
Homo sapiens, DSigDB

Evidence: PubChem bioassay activity

Targets (5):
- ESR1 (estrogen receptor 1): Potency 8.4127 uM
- CYP19A1 (cytochrome P450 family 19 subfamily A member 1): Potency 0.0422 uM
- AR (androgen receptor): Potency 0.0298 uM; Ratio Potency (uM) 0.600704 uM
- TDP1 (tyrosyl-DNA phosphodiesterase 1): Potency 8.4144 uM; Potency 16.3601 uM
- NFE2L2 (NFE2 like bZIP transcription factor 2): Ratio Potency (uM) 2.03345 uM; Potency 2.6601 uM
